# N4-(beta-N-acetylglucosaminyl)-L-asparaginase activity

Organism: Macaca mulatta
Source: Gene Ontology annotations
Aspect: molecular function
Evidence codes: IBA biological aspect of ancestor; IEA electronic annotation

Catalysis of the reaction: N(4)-(beta-N-acetyl-D-glucosaminyl)-L-asparagine + H2O = N-acetyl-beta-D-glucosaminylamine + L-aspartate + H+.

Genes annotated directly (1):
- AGA (aspartylglucosaminidase): enables, IBA; IEA

Identifier: GO:0003948
Parent terms: is a hydrolase activity, acting on carbon-nitrogen (but not peptide) bonds, in linear amides
